Organism: Mus musculus
Source: Gene Ontology annotations
Aspect: molecular function
Evidence codes: IMP mutant phenotype

Genes annotated directly (1):
- Alox12b: enables, IMP PMID:11256953

GO term: arachidonate 8(R)-lipoxygenase activity
Catalysis of the reaction: arachidonate + O2 = (5Z,8R,9E,11Z,14Z)-8-hydroperoxyicosa-5,9,11,14-tetraenoate.
Identifier: GO:0047677
Parent terms: is a oxidoreductase activity, acting on single donors with incorporation of molecular oxygen, incorporation of two atoms of oxygen
